Organism: Homo sapiens
Source: Harmonizome dataset Pathway Commons Protein-Protein Interactions
Set type: interacting protein
Association: protein-protein associations from low-throughput or high-throughput protein-protein interaction data
Measurement: association by data aggregation

Genes (15):
- SENP1 (SUMO specific peptidase 1)
- DUSP23 (dual specificity phosphatase 23)
- GSK3B (glycogen synthase kinase 3 beta)
- SUMO1 (small ubiquitin like modifier 1)
- CUL1 (cullin 1)
- SKP1 (S-phase kinase associated protein 1)
- UBC (ubiquitin C)
- HDAC3 (histone deacetylase 3)
- CAMK1 (calcium/calmodulin dependent protein kinase I)
- CREBBP (CREB binding lysine acetyltransferase)
- HDAC5 (histone deacetylase 5)
- FBXW2 (F-box and WD repeat domain containing 2)
- HDAC1 (histone deacetylase 1)
- HDAC4 (histone deacetylase 4)
- UBE2I (ubiquitin conjugating enzyme E2 I)

Gene set: GCM1
glial cells missing homolog 1 (Drosophila). This gene encodes a DNA-binding protein with a gcm-motif (glial cell missing motif). The encoded protein is a homolog of the Drosophila glial cells missing gene (gcm). This protein binds to the GCM-motif (A/G)CCCGCAT, a novel sequence among known targets of DNA-binding proteins. The N-terminal DNA-binding domain confers the unique DNA-binding activity of this protein. [provided by RefSeq, Jul 2008] (NCBI Entrez Gene Database, 8521)
Link: http://www.ncbi.nlm.nih.gov/gene/8521
